# PDE4B

Organism: Homo sapiens
Source: miEAA, NPInter mature

microRNAs (2):
- hsa-miR-374a-3p
- hsa-miR-26a-2-3p
